GO term: protein C-terminal leucine carboxyl O-methyltransferase activity
Species: Canis lupus familiaris
Database: Gene Ontology annotations
Description: Catalysis of the reaction: S-adenosyl-L-methionine + [protein]-L-leucine = S-adenosyl-L-homocysteine + [protein]-L-leucine methyl ester. This modification occurs only at the oxygen atoms of the free alpha carboxyl group of a leucine residue at the C-terminus of the protein.
Identifier: GO:0018423
Synonyms: protein-leucine O-methyltransferase activity
Parent terms: is a protein C-terminal carboxyl O-methyltransferase activity; is a S-adenosylmethionine-dependent methyltransferase activity
Aspect: molecular function
Evidence codes: IBA biological aspect of ancestor; IEA electronic annotation

Genes annotated directly (1):
- LCMT1 (leucine carboxyl methyltransferase 1): enables, IEA; IBA
